# Unipolar brush cell, Cerebellum

Organism: Mus musculus
Source: CellMarker 2.0
Tissue: Cerebellum
Condition: normal

Marker genes (1):
- Eomes (eomesodermin): experiment (PMID 34616064)

Papers: A transcriptomic atlas of mouse cerebellar cortex comprehensively defines cell types. Nature 2021 (PMID 34616064)
